Organism: Homo sapiens
Source: Harmonizome dataset Pathway Commons Protein-Protein Interactions
Set type: interacting protein
Association: protein-protein associations from low-throughput or high-throughput protein-protein interaction data
Measurement: association by data aggregation

Genes (1):
PFDN1

Gene set: EOMES
eomesodermin. This gene belongs to the TBR1 (T-box brain protein 1) sub-family of T-box genes that share the common DNA-binding T-box domain. The encoded protein is a transcription factor which is crucial for embryonic development of mesoderm and the central nervous system in vertebrates. The protein may also be necessary for the differentiation of effector CD8+ T cells which are involved in defense against viral infections. A similar gene disrupted in mice is shown to be essential during trophoblast development and gastrulation. Alternative splicing results in multiple transcript variants. [provided by RefSeq, May 2013] (NCBI Entrez Gene Database, 8320)
Link: http://www.ncbi.nlm.nih.gov/gene/8320
